Organism: Macaca mulatta
Source: Gene Ontology annotations
Aspect: biological process
Evidence codes: IBA biological aspect of ancestor; IEA electronic annotation

Genes annotated directly (1):
- HRG (histidine rich glycoprotein): involved in, IBA; IEA

Further genes annotated to more specific terms (13):
PRKAA1 FBXO38 MR1 PVR LOC714190 IL12B CRTAM CD226 SLC22A13 NECTIN2 IL12A YWHAG CD160

GO term: positive regulation of immune response to tumor cell
Any process that activates or increases the frequency, rate, or extent of an immune response to tumor cell.
Identifier: GO:0002839
Synonyms: positive regulation of immune response to tumour cell; up regulation of immune response to tumor cell; up-regulation of immune response to tumor cell; upregulation of immune response to tumor cell
Parent terms: is a positive regulation of response to tumor cell; is a regulation of immune response to tumor cell; is a positive regulation of immune response
Regulates: positively regulates immune response to tumor cell
Child terms with annotated genes: positive regulation of T cell mediated immune response to tumor cell (5); positive regulation of natural killer cell mediated immune response to tumor cell (8)
